# keratinocyte proliferation

Organism: Canis lupus familiaris
Source: Gene Ontology annotations
Aspect: biological process
Evidence codes: IEA electronic annotation

The multiplication or reproduction of keratinocytes, resulting in the expansion of a cell population. Keratinocytes are epidermal cells which synthesize keratin and undergo a characteristic change as they move upward from the basal layers of the epidermis to the cornified (horny) layer of the skin.

Genes annotated directly: involved in, IEA (7):
- CDH13 (cadherin 13)
- CFAP100 (cilia and flagella associated protein 100)
- EREG (epiregulin)
- FERMT1 (FERM domain containing kindlin 1)
- NFKBIZ (NFKB inhibitor zeta)
- SDR16C5 (short chain dehydrogenase/reductase family 16C member 5)
- WNT16 (Wnt family member 16)

Identifier: GO:0043616
Parent terms: is a epithelial cell proliferation
